Set: PRKD3
Species: Homo sapiens
Database: Harmonizome dataset Kinase Library Serine Threonine Kinome Atlas
Description: protein kinase D3. This gene belongs to the multigene protein kinase D family of serine/threonine kinases, which bind diacylglycerol and phorbol esters. Members of this family are characterized by an N-terminal regulatory domain comprised of a tandem repeat of cysteine-rich zinc-finger motifs and a pleckstrin domain. The C-terminal region contains the catalytic domain and is distantly related to calcium-regulated kinases. Catalytic activity of this enzyme promotes its nuclear localization. This protein has been implicated in a variety of functions including negative regulation of human airway epithelial barrier formation, growth regulation of breast and prostate cancer cells, and vesicle trafficking. [provided by RefSeq, Jan 2015] (NCBI Entrez Gene Database, 23683)
Set type: kinase
Association: substrate-kinase associations from high-thorughput phosphoproteomics data
Measurement: protein phosphorylation by PSPA

Genes (100):
- PRDM2 (PR/SET domain 2)
- SCAF1 (SR-related CTD associated factor 1)
- KSR1 (kinase suppressor of ras 1)
- ZNF106 (zinc finger protein 106)
- OSBPL5 (oxysterol binding protein like 5)
- RIPOR2 (RHO family interacting cell polarization regulator 2)
- CASP9 (caspase 9)
- ZDHHC5 (zDHHC palmitoyltransferase 5)
- PKP1 (plakophilin 1)
- SON (SON DNA and RNA binding protein)
- TRIM33 (tripartite motif containing 33)
- ARHGEF17 (Rho guanine nucleotide exchange factor 17)
- TRPV1 (transient receptor potential cation channel subfamily V member 1)
- PPP1R8 (protein phosphatase 1 regulatory subunit 8)
- REM1 (RRAD and GEM like GTPase 1)
- CREB1 (cAMP responsive element binding protein 1)
- GRIN2B (glutamate ionotropic receptor NMDA type subunit 2B)
- CDK13 (cyclin dependent kinase 13)
- UBE2O (ubiquitin conjugating enzyme E2 O)
- LEMD2 (LEM domain nuclear envelope protein 2)
- GANAB (glucosidase II alpha subunit)
- ATF1 (activating transcription factor 1)
- SENP2 (SUMO specific peptidase 2)
- TRA2A (transformer 2 alpha homolog)
- WDR81 (WD repeat domain 81)
- PARP8 (poly(ADP-ribose) polymerase family member 8)
- PBRM1 (polybromo 1)
- SLC18B1 (solute carrier family 18 member B1)
- IQGAP3 (IQ motif containing GTPase activating protein 3)
- METAP2 (methionyl aminopeptidase 2)
- FRMD4B (FERM domain containing 4B)
- DUSP9 (dual specificity phosphatase 9)
- DUSP7 (dual specificity phosphatase 7)
- PTPDC1 (protein tyrosine phosphatase domain containing 1)
- PANK2 (pantothenate kinase 2)
- MRTFA (myocardin related transcription factor A)
- SASH3 (SAM and SH3 domain containing 3)
- DLC1 (DLC1 Rho GTPase activating protein)
- ATP2B1 (ATPase plasma membrane Ca2+ transporting 1)
- RBM15 (RNA binding motif protein 15)
- SOX9 (SRY-box transcription factor 9)
- SRSF2 (serine and arginine rich splicing factor 2)
- PPP2R5C (protein phosphatase 2 regulatory subunit B'gamma)
- MLPH (melanophilin)
- PRRG4 (proline rich and Gla domain 4)
- UTP20 (UTP20 small subunit processome component)
- ARHGAP6 (Rho GTPase activating protein 6)
- MEX3C (mex-3 RNA binding family member C)
- DEPDC5 (DEP domain containing 5, GATOR1 subcomplex subunit)
- PI4KA (phosphatidylinositol 4-kinase alpha)
- PHACTR4 (phosphatase and actin regulator 4)
- ANKRD33B (ankyrin repeat domain 33B)
- URI1 (URI1 prefoldin like chaperone)
- BRWD1 (bromodomain and WD repeat domain containing 1)
- RARA (retinoic acid receptor alpha)
- SNTA1 (syntrophin alpha 1)
- ULK1 (unc-51 like autophagy activating kinase 1)
- GPR15 (G protein-coupled receptor 15)
- RARG (retinoic acid receptor gamma)
- SYN1 (synapsin I)
- GABRB3 (gamma-aminobutyric acid type A receptor subunit beta3)
- AFAP1L2 (actin filament associated protein 1 like 2)
- ATRX (ATRX chromatin remodeler)
- LYL1 (LYL1 basic helix-loop-helix family member)
- PHACTR2 (phosphatase and actin regulator 2)
- PDE11A (phosphodiesterase 11A)
- SAMSN1 (SAM domain, SH3 domain and nuclear localization signals 1)
- ASXL2 (ASXL transcriptional regulator 2)
- SMARCC1 (SWI/SNF related BAF chromatin remodeling complex subunit C1)
- PYGO2 (pygopus family PHD finger 2)
- ABCB1 (ATP binding cassette subfamily B member 1)
- ILDR1 (immunoglobulin like domain containing receptor 1)
- FAM219A (family with sequence similarity 219 member A)
- CHERP (calcium homeostasis endoplasmic reticulum protein)
- PREX1 (phosphatidylinositol-3,4,5-trisphosphate dependent Rac exchange factor 1)
- GTSE1 (G2 and S-phase expressed 1)
- KCNH2 (potassium voltage-gated channel subfamily H member 2)
- PRKAR1B (protein kinase cAMP-dependent type I regulatory subunit beta)
- ADRA1A (adrenoceptor alpha 1A)
- GEMIN2 (gem nuclear organelle associated protein 2)
- PPP1R3D (protein phosphatase 1 regulatory subunit 3D)
- SUCO (SUN domain containing ossification factor)
- TWIST1 (twist family bHLH transcription factor 1)
- PFKFB3 (6-phosphofructo-2-kinase/fructose-2,6-biphosphatase 3)
- PFKFB2 (6-phosphofructo-2-kinase/fructose-2,6-biphosphatase 2)
- SETD2 (SET domain containing 2, histone lysine methyltransferase)
- NHS (NHS actin remodeling regulator)
- HECW2 (HECT, C2 and WW domain containing E3 ubiquitin protein ligase 2)
- NOP56 (NOP56 ribonucleoprotein)
- NOP2 (NOP2 nucleolar protein)
- C4orf54 (chromosome 4 open reading frame 54)
- SRRM1 (serine and arginine repetitive matrix 1)
- SRRM2 (serine/arginine repetitive matrix 2)
- ARHGAP26 (Rho GTPase activating protein 26)
- TFAP2A (transcription factor AP-2 alpha)
- MORC3 (MORC family CW-type zinc finger 3)
- PCF11 (PCF11 cleavage and polyadenylation factor subunit)
- INCENP (inner centromere protein)
- SF1 (splicing factor 1)
- ARHGEF26 (Rho guanine nucleotide exchange factor 26)
